Pathway: DS-GAG biosynthesis
Species: Rattus norvegicus
Database: Reactome, Enrichment Map gene sets
Identifier: 10186107
Note: members projected from human orthologs

Genes (12):
Bcan, Bgn, Chst14, Chst15, Cspg4, Cspg5, Dcn, Dse, Dsel, Ncan, Ust, Vcan
